# PMC8066746 F3

Organism: Homo sapiens
Source: Enrichr library PFOCR Pathways 2023
Set type: genes read from a pathway figure of a published paper
Resource: https://pfocr.wikipathways.org/

Genes (24):
RAF1, PRKCB, PRKACA, RAP1A, ACTG1, DRD4, GRIA1, PRKCA, PRKACB, GRIA4, PRKCG, ACTB, DRD1, PPP1CA, GRIA3, PRKACG, ACTG2, CAMK4, ADCY1, GRM1, CREB1, ARAF, GRIA2, DRD2

Study: PMC8066746
